TTLL12 (Homo sapiens): relations recorded in curated interaction databases

TTLL12 interacts with ACE2 (BioGRID) [PMID 36057605]; ACTA1 (BioGRID) [PMID 35831314]; ACTR2 (BioGRID) [PMID 22863883]; ACTR3 (BioGRID) [PMID 22863883]; AHCYL1 (BioGRID) [PMID 22939629]; ANLN (BioGRID) [PMID 33961781]; AR (BioGRID) [PMID 35785414]; ARPC4 (BioGRID) [PMID 22863883]; ATP6V1F (BioGRID) [PMID 22939629]; BAP1 (BioGRID) [PMID 35446349]; CAV1 (BioGRID) [PMID 34079125]; CCR1 (BioGRID) [PMID 33961781]; CFTR (IntAct) [PMID 36012204]; CNTRL (IntAct/BioGRID) [PMID 26638075]; CPNE1 (BioGRID) [PMID 22939629]; CSNK2A2 (BioGRID) [PMID 21988832]; DDX3X (BioGRID) [PMID 35831314]; DHX57 (IntAct/BioGRID) [PMID 28514442, 33961781]; DISC1 (IntAct) [PMID 31413325]; DNAJB1 (IntAct/BioGRID) [PMID 28514442, 32296183, 33957083, 33961781, 35271311]; DNAJB4 (IntAct/BioGRID) [PMID 26186194, 28514442, 33957083, 33961781]; DNAJB6 (BioGRID) [PMID 33961781]; DR1 (BioGRID) [PMID 22863883]; EEF1A1 (IntAct/BioGRID) [PMID 28514442, 32296183, 33961781]; EEF1A2 (IntAct/BioGRID) [PMID 22939629, 28514442, 32296183, 33961781].
TTLL12 interacts with EEF1AKMT1 (IntAct/BioGRID) [PMID 28514442, 33961781]; EEF1AKMT3 (BioGRID) [PMID 33961781]; EGLN3 (BioGRID) [PMID 26972000]; FAM222B (IntAct/BioGRID) [PMID 32296183]; FBF1 (IntAct/BioGRID) [PMID 26638075]; FBXO32 (BioGRID) [PMID 33462405]; FKBP10 (BioGRID) [PMID 22863883]; FN1 (IntAct/BioGRID) [PMID 19738201]; FOCAD (BioGRID) [PMID 35831314]; FSCN1 (BioGRID) [PMID 31298480]; FSD1 (BioGRID) [PMID 26186194]; GGH (BioGRID) [PMID 33961781]; GRB2 (BioGRID) [PMID 35831314]; GSK3B (BioGRID) [PMID 30711629]; HLA-B (IntAct) [PMID 17353931]; IKBKE (IntAct) [PMID 17353931]; IPO11 (BioGRID) [PMID 22863883]; ITGA4 (BioGRID) [PMID 22623428]; KEAP1 (IntAct) [PMID 34591642]; LCOR (IntAct) [PMID 35914814]; LMBR1L (BioGRID) [PMID 31073040]; LRRK2 (IntAct) [PMID 31046837]; MAP1LC3B (BioGRID) [PMID 31006538]; NDN (BioGRID) [PMID 32529326]; NPHP1 (IntAct/BioGRID) [PMID 26638075].
TTLL12 interacts with NSUN2 (BioGRID) [PMID 22863883]; NTNG1 (BioGRID) [PMID 33961781]; NTRK1 (BioGRID) [PMID 25921289]; NUP50 (BioGRID) [PMID 34079125]; OFD1 (IntAct/BioGRID) [PMID 26638075]; OPTN (BioGRID) [PMID 33961781]; OTUB1 (IntAct) [PMID 26752685]; PBDC1 (IntAct/BioGRID) [PMID 26186194, 28514442, 33961781]; PLEKHA4 (BioGRID) [PMID 31091453]; POC5 (IntAct/BioGRID) [PMID 26638075]; PPME1 (BioGRID) [PMID 22863883]; PPP1R12A (BioGRID) [PMID 22863883]; PPP1R7 (BioGRID) [PMID 22863883]; PRKN (BioGRID) [PMID 35256949, 35509820]; PRR35 (IntAct/BioGRID) [PMID 32296183]; PSMB7 (BioGRID) [PMID 35831314]; RBCK1 (BioGRID) [PMID 35831314]; RNF123 (BioGRID) [PMID 29676528]; RPL35A (BioGRID) [PMID 33961781]; RPRD1A (BioGRID) [PMID 22863883]; RPRD1B (BioGRID) [PMID 22863883]; SAP25 (BioGRID) [PMID 16449650]; SEC23A (BioGRID) [PMID 22939629]; SH2D3C (IntAct/BioGRID) [PMID 31980649]; SIN3A (BioGRID) [PMID 22939629].
TTLL12 interacts with SIRT7 (BioGRID) [PMID 22586326]; SLX4 (IntAct) [PMID 19596235]; SOCS2 (BioGRID) [PMID 28883622]; SOCS6 (BioGRID) [PMID 28883622]; SRSF11 (BioGRID) [PMID 35831314]; SRXN1 (BioGRID) [PMID 22939629]; STAU1 (BioGRID) [PMID 30948266]; STIP1 (BioGRID) [PMID 33239621]; STUB1 (BioGRID) [PMID 35831314]; SUMO2 (BioGRID) [PMID 32786267]; TIPARP (BioGRID) [PMID 35439318]; TNPO3 (BioGRID) [PMID 22863883]; TP53 (BioGRID) [PMID 32807901]; TRIM28 (BioGRID) [PMID 22939629]; TRIM67 (BioGRID) [PMID 36215168]; TRIP6 (BioGRID) [PMID 22939629]; TTC1 (BioGRID) [PMID 22939629]; TTC9C (BioGRID) [PMID 22939629]; TUBB (BioGRID) [PMID 34079125]; UBE2A (BioGRID) [PMID 22939629]; UBE2B (BioGRID) [PMID 22939629]; UBE2C (BioGRID) [PMID 22939629]; UBE2D1 (BioGRID) [PMID 22939629]; UBE2V2 (BioGRID) [PMID 22939629]; UBXN7 (BioGRID) [PMID 22939629].
TTLL12 interacts with UFM1 (BioGRID) [PMID 22939629]; UNK (BioGRID) [PMID 22939629]; USP32 (BioGRID) [PMID 33961781]; USP34 (BioGRID) [PMID 22939629]; USP9X (BioGRID) [PMID 22939629]; VBP1 (BioGRID) [PMID 22863883]; VCAM1 (IntAct) [PMID 22623428]; VIRMA (BioGRID) [PMID 29507755]; VPS4B (BioGRID) [PMID 22939629]; WDR5 (BioGRID) [PMID 33022573]; WIF1 (BioGRID) [PMID 33961781]; XPOT (BioGRID) [PMID 35831314]; YWHAG (IntAct/BioGRID) [PMID 36931259]; ZDHHC5 (IntAct) [PMID 31402609]; ZNRD2 (BioGRID) [PMID 22939629]; ZRANB1 (BioGRID) [PMID 35944360]; ZRANB2 (BioGRID) [PMID 22939629]; ZYX (BioGRID) [PMID 22939629].